Organism: Homo sapiens
Source: Enrichr library Rummagene kinases
Set type: gene sets mined from supplementary tables of open-access papers
Resource: https://rummagene.com/

Genes (483):
PAXX, ASCC3, H4C1, REC8, TOP3B, EME2, HLTF, RUVBL1, ERCC8, POLD2, PPP4R1, COPS8, COPS3, USP51, APEX2, HMGB1, FIGNL1, AP5Z1, SFPQ, MRNIP, KDM4F, GADD45G, GTF2H4, NABP2, COPS4,
POLR2D, POLR2C, PAXIP1, ZSWIM7, RBBP8, NEIL3, ERCC6, ELL, POLR2J2, LIG4, CGAS, RAD9A, ATP23, XAB2, DTL, NPLOC4, SLC30A9, HUS1B, TINF2, HSF1, CDK2, CCNA1, RFC5, CUL4B, SMC6,
NIPBL, H2AC4, H2BC21, GTF2H2, H2BC10, RAD21, RAD54B, ALKBH5, UIMC1, RFC2, RMI2, DNTT, SMARCAL1, H4C15, UVSSA, MCM4, NUDT16L1, CUL3, PPP4R4, FTO, CETN2, KDM2A, UBQLN4, APEX1, UBE2N,
RAD51C, MCM5, UBA52, MCM8, COPS5, AUNIP, H2BC6, FAN1, PARP1, H2BC26, TFPT, ERCC2, REV1, SWI5, GTF2H2C, DCLRE1B, IFFO1, SEM1, HERC2, TEX15, RAD1, H2AC7, H2BC1, TP53BP1, H2BC7,
TREX1, KAT5, GTF2H1, UBB, INO80C, ACTR5, PSMD14, H4C11, POLR2K, RAD51, EXD2, ACTL6A, PDS5B, RPS3, SIRT6, EID3, PPIE, H4C3, RCHY1, LIG3, FUS, FEN1, MBD4, NABP1, MUTYH,
H2BC8, NUDT1, NEIL2, RAD51AP2, TRIM25, POLR2F, ALKBH2, FANCL, POLDIP2, POLR2G, SLX4, MSH5, UBE2V2, TP73, ZBTB7A, ZBTB1, MMS19, XRCC6, COPS6, H2AJ, ZNF365, MNAT1, WRAP53, GTF2H3, POLD3,
SETD2, FANCE, SMUG1, MLH3, MCM2, POLR2J, SUMO1, ATXN3, RMI1, MSH6, H2AC20, UBC, CENPX, CCNH, MEIOB, PARP4, UNG, INO80D, KLHL15, UFD1, RPS27A, TOP3A, FANCI, POLE2, OGG1,
TERF1, PIAS1, SFR1, LIG1, RPA2, ERCC3, H4C5, MCM6, MSH4, ASCC1, SETMAR, BRCA1, RFWD3, RECQL, USP1, RAD51B, ACD, PARP3, CDC45, FBH1, CCNA2, MLH1, POLE3, H4C4, OOEP,
BHLHE40, PRIMPOL, XRCC1, UBE2A, COMMD1, USP47, PMS1, TFIP11, TDP1, H2AB1, BABAM1, RADX, POLR2J3, DCLRE1A, ARID2, GEN1, RNF8, SPRTN, AXIN2, GINS4, RPA1, NSMCE1, HMGN1, H4C16, NUCKS1,
HUS1, BABAM2, NHEJ1, ALKBH1, PARP2, USP10, VCP, SMARCAD1, TP53, CHEK1, PMS2, RNF168, NFATC2IP, EP300, ZNF830, POLD4, COPS7B, RNF111, USP43, H4C8, H4C2, SMC5, PIAS3, H4C9, FANCC,
POLR2I, GTF2H5, MCM7, HFM1, BRCC3, ACTR8, MCM3, DTX3L, POLI, SAMHD1, RAD52, ERCC5, SHLD1, HMGA2, PCNA, FANCA, RECQL4, H4C6, H2BC4, RBX1, HELQ, H2AC8, MCRS1, H2AZ2, TDP2,
ACTR2, ERCC4, RAD23B, APTX, ELOB, CUL5, DEK, KDM4D, AP5S1, NSMCE2, PRPF19, DNA2, PALB2, MSH3, SHLD3, ACTB, HMCES, SLX1B, SPIDR, PPP4R2, BRIP1, ISY1-RAB43, UVRAG, FAAP24, FANCM,
RAD50, SLX1A, PRMT6, PRKCG, RFC4, UBE2T, TOPBP1, HUWE1, ELOA, RIF1, RAD23A, FAM168A, ISY1, SUMO3, TCEA1, H2BC13, MDC1, ABRAXAS1, UBE2I, RFC3, H2AB3, PARG, UBE2NL, AQR, ALKBH3,
KMT5B, CENPS, H4C13, ATR, HELB, NBN, H2BC5, H4C14, WDR48, POLQ, PCLAF, RECQL5, INO80B, INO80E, SUMO2, NTHL1, GTF2E2, GADD45A, H2AC19, EXO1, SPO11, ASCC2, ZFYVE26, CETN1, GTF2H2C_2,
POT1, PARPBP, FANCG, DDB2, MORF4L1, MPG, NSMCE3, TELO2, UBE2L6, PIAS4, POLA1, XRCC3, YY1, COPS7A, HMGB2, NSMCE4A, SWSAP1, PPP4C, CYREN, SIRT1, RPA3, WRN, MSH2, RTEL1, RAD17,
UBE2B, SIRT7, POLE4, POLB, UBA7, REV3L, ERCC1, HDAC10, MGMT, BLM, H2AB2, XPA, NEIL1, RHNO1, RDM1, RAD18, CDC7, POLL, MAD2L2, CDK7, FAAP20, RFC1, EME1, FAAP100, FANCF,
PRKDC, TIMELESS, POLR2L, HMGA1, BARD1, POLR2H, ADPRS, CUL4A, H4C12, NSD2, RNF4, ISG15, H2AX, DDB1, CHD1L, WAS, USP7, RAD21L1, POLR2A, POLD1, XRCC5, KDM1A, POLH, ELOC, MMS22L,
GINS2, FANCD2, POLE, BRCA2, MCM9, H2BC11, CLSPN, GPS1, SSBP1, ATRIP, PARP10, SYCP3, SMCHD1, XRCC2, DMC1, POLK, NFRKB, RAD54L, ATM, KASH5, H2AC18, TONSL, RAD51D, SHLD2, DUT,
APLF, USP45, MCMDC2, PNKP, POLR2B, TERF2IP, TDG, POLM, POLR2E, INO80, SHPRH, KAT7, CENPS-CORT, HES1, RNASEH2A, MUS81, KDM4E, MRE11, KMT5C, XPC, POLN, COPS2, TERF2, FANCB, XRCC4,
DCLRE1C, ABL1, PARP9, RAD9B, H2AZ1, TIPIN, POLG, RAD51AP1

Gene set: PMC8785952-Table 2.Xlsx-9 DDR Pathway signature-DDR Pathway Signature DDR1
Study: PMC8785952
